# GOCC_APICAL_CYTOPLASM

Organism: Mus musculus
Source: MSigDB 2026.2.Mm, GO cellular component

apical cytoplasm

Members (6):
- Snx10 (sorting nexin 10)
- Vangl2 (VANGL planar cell polarity 2)
- Gnal (guanine nucleotide binding protein, alpha stimulating, olfactory type)
- Myo7b (myosin VIIB)
- Dnaaf11 (dynein axonemal assembly factor 11)
- Adcy3 (adenylate cyclase 3)

Exact source: GO:0090651
